Organism: Bos taurus
Source: Gene Ontology annotations
Aspect: biological process
Evidence codes: ISS sequence or structural similarity

Genes annotated directly (1):
- FLCN (folliculin): involved in, ISS

Further genes annotated to more specific terms (2):
BMP4, BMP7

GO term: negative regulation of cell proliferation involved in kidney development
Any process that stops, prevents or reduces the frequency, rate or extent of cell proliferation involved in kidney development.
Identifier: GO:1901723
Synonyms: down regulation of cell proliferation involved in kidney development; down-regulation of cell proliferation involved in kidney development; downregulation of cell proliferation involved in kidney development
Parent terms: is a negative regulation of cell population proliferation
Regulates: negatively regulates cell proliferation involved in kidney development
Child terms with annotated genes: negative regulation of glomerular mesangial cell proliferation (2)
